Phenotype: Abnormality of head or neck
Species: Homo sapiens
Database: Human Phenotype Ontology gene annotations
Description: An abnormality of head and neck.
Identifier: HP:0000152
Synonyms: Head and neck abnormality
Parent terms: is a Phenotypic abnormality
Child terms with annotated genes: Abnormality of the head (3482); Abnormality of the neck (751)
Further genes annotated only to more specific terms: 3513

Genes with this phenotype in their diseases (2):
- COL7A1 (collagen type VII alpha 1 chain): Dystrophic epidermolysis bullosa pruriginosa (ORPHA:89843, occasional)
- SPTBN1 (spectrin beta, non-erythrocytic 1): developmental delay, impaired speech, and behavioral abnormalities (OMIM:619475, 1/29)
